# homologous chromosome segregation (GO:0045143)

Organism: Caenorhabditis elegans
Source: WormEnrichr library GO Biological Process GeneRIF
Set type: genes linked to the term through PubMed papers that mention both

Genes (36):
- klp-15 (Kinesin motor domain-containing protein)
- lem-3 (Ankyrin repeat and LEM domain-containing protein 1 homolog)
- klp-19 (Kinesin-like protein klp-19)
- zim-3 (C2H2-type domain-containing protein)
- cep-1 (Transcription factor cep-1)
- smc-5 (Structural maintenance of chromosomes protein 5)
- smc-3 (Structural maintenance of chromosomes protein 3)
- brd-1 (BRCA1-associated RING domain protein 1)
- zhp-3 (Zip homologous protein 3)
- klp-18 (Kinesin motor domain-containing protein)
- him-8 (C2H2-type domain-containing protein)
- pph-4.1 (Serine/threonine-protein phosphatase 4 catalytic subunit 1)
- htp-2 (HORMA domain-containing protein)
- cpar-1 (Histone H3-like centromeric protein cpar-1)
- csn-5 (COP9 signalosome complex subunit 5)
- mrg-1 (Mortality factor related protein 1)
- gsp-2 (Serine/threonine-protein phosphatase PP1-beta)
- com-1 (DNA endonuclease activator Ctp1 C-terminal domain-containing protein)
- mel-28 (Protein mel-28)
- zim-2 (C2H2-type domain-containing protein)
- brc-1 (Breast cancer type 1 susceptibility protein homolog;RING-type E3 ubiquitin transferase BRCA1)
- sep-1 (Separin homolog sep-1)
- klp-16 (Kinesin motor domain-containing protein)
- tim-1 (Protein timeless homolog)
- ife-2 (Eukaryotic translation initiation factor 4E-2)
- msh-5 (MutS protein homolog 5)
- syp-4 (Synaptonemal complex protein 4)
- syp-3 (Synaptonemal complex protein 3)
- gei-17 (E3 SUMO-protein ligase gei-17)
- spd-1 (Protein regulator of cytokinesis 1)
- scc-3 (Cohesin subunit scc-3)
- htp-1 (HORMA domain-containing protein)
- zim-1 (C2H2-type domain-containing protein)
- sun-1 (Sun domain-containing protein 1)
- air-2 (Aurora/IPL1-related protein kinase 2)
- smc-6 (Structural maintenance of chromosomes protein 6 homolog smc-6)
